Organism: Homo sapiens
Source: miEAA, GO Annotations indirect mature

microRNAs (5):
hsa-miR-153-3p, hsa-miR-155-5p, hsa-miR-34c-5p, hsa-miR-34b-3p, hsa-miR-7-5p

microRNA set: regulation of synaptic vesicle recycling (GO:1903421)
